bleb
Gallus gallus, Gene Ontology annotations

A cell extension caused by localized decoupling of the cytoskeleton from the plasma membrane and characterized by rapid formation, rounded shape, and scarcity of organelles within the protrusion. Blebs are formed during apoptosis and other cellular processes, including cell locomotion, cell division, and as a result of physical or chemical stresses.

Identifier: GO:0032059
Synonyms: plasma membrane bleb
Parent terms: is a plasma membrane bounded cell projection
Aspect: cellular component
Evidence codes: IEA electronic annotation

Genes annotated directly: located in, IEA (4):
PTPRC, ANLN, PANX1, ROCK1
